regulation of gene silencing by miRNA (GO:0060964)
Drosophila melanogaster, FlyEnrichr library GO Biological Process GeneRIF

Set type: genes linked to the term through PubMed papers that mention both

Genes (14):
ban, ctp, drosha, elav, hpo, IP3K2, lncRNA:let7C, mir-14, Nbr, pasha, Rox8, SmD1, tor, yki
